Organism: Homo sapiens
Source: miEAA, NPInter precursor

microRNAs (4):
- hsa-mir-181c
- hsa-mir-98
- hsa-mir-181d
- hsa-mir-320a

microRNA set: MTAP
